Organism: Mus musculus
Source: Enrichr library MGI Mammalian Phenotype 2017
Set type: genes associated with a phenotype

Genes (14):
- Met (met proto-oncogene, receptor tyrosine kinase)
- Trim37 (tripartite motif-containing 37)
- Jarid2 (jumonji and AT-rich interaction domain containing 2)
- Jak1 (Janus kinase 1)
- Hspg2 (perlecan (heparan sulfate proteoglycan 2))
- Acvrl1 (activin A receptor, type II-like 1)
- Rb1 (RB transcriptional corepressor 1)
- Gnmt (glycine N-methyltransferase)
- Med1 (mediator complex subunit 1)
- Slc20a1 (solute carrier family 20, member 1)
- Foxp3 (forkhead box P3)
- Mtf1 (metal response element binding transcription factor 1)
- Map2k4 (mitogen-activated protein kinase kinase 4)
- Spta1 (spectrin alpha, erythrocytic 1)

Set: MP:0000602 enlarged liver sinusoidal spaces
